Disease: primary ciliary dyskinesia 22
Species: Xenopus laevis
Database: Alliance of Genome Resources disease annotations
Description: A primary ciliary dyskinesia that is characterized by autosomal recessive inheritance with outer and inner dynein arm defect, recurrent respiratory infections, persistent rhinosinusitis, otitis media, chronic cough, variable presence of situs abnormalities, and has material basis in homozygous or compound heterozygous mutation in the ZMYND10 gene on chromosome 3p21.
Identifier: DOID:0110597
Synonyms: CILD22; primary ciliary dyskinesia 22, with or without situs inversus; ZMYND10-RELATED CONDITION
Parent terms: is a primary ciliary dyskinesia
Evidence codes: IEA electronic annotation

Associated genes (1):
- zmynd10.L (zinc finger MYND-type containing 10 L homeolog): implicated via orthology, IEA based on ZMYND10 (Hsa)
